Organism: Danio rerio
Source: FishEnrichr library GO Biological Process GeneRIF Predicted zscore
Set type: genes predicted for the term from their co-expression with genes already linked to it

Genes (97):
ppp1r14aa, fgfr1a, notch3, nog1, dla, poc1b, eif1axb, tnpo2a, neurog1, nkx6-2, meox1, ascl1b, carm1, hoxd4a, dbx1b, cdkn1ca, dtl, sae1, top2a, nucleolin, arf5, chd8, vangl2, smarca4a, chd7,
rax, utp25, hdac1, cemip2, fzd7a, dld, dhfr, rarab, jam2a, greb1, yap1, her12, hmmr, ajuba, myf5, fezf2, micall2b, ncaph, ryk, esco2, qki2, ahctf1, msgn1, cad, cldnk,
serpinh1b, ewsr1a, aurkb, igf2bp1, ube2ib, nolc1, sec31a, celf1, gar1, sass6, hells, racgap1, anln, cdx4, hcfc1a, cdk2, dpy30, plk1, pitx3, aspm, smo, cdk1, rpl36, brca2, epha4a,
sox2, kif11, gli2b, arf1, pcna, meis3, cdh2, pard6gb, fbl, pak4, cdc25b, metap2b, prpf8, selenoh, olig4, ccndx, ssrp1a, ascl1a, selenon, uhrf1, actl6a, ncapd2

Set: regulation of gliogenesis (GO:0014013)
